Hypospadias familial
Homo sapiens, Enrichr library Rare Diseases AutoRIF ARCHS4 Predictions

Set type: genes associated with a disease
Resource: https://amp.pharm.mssm.edu/geneshot/

Genes (200):
ABL1 ACSS3 ADAMTS7 ADGRA3 ADGRL2 AFDN AHCY AJUBA ALDH3A2 ALDH4A1 AMHR2 AOX1 ARHGAP39 ASAP3 BAIAP2L1 BCAR1 BRPF3 CACHD1 CAMSAP3 CARHSP1 CBX2 CDC42BPB CDC42EP1 CELSR1 CFI
CHERP CHPF CHST3 CLDN1 CNOT12 COBLL1 COL18A1 COL27A1 COL4A5 COL4A6 CSNK1E CTNNA1 CTNND1 CYP11A1 DAG1 DDB1 DDR1 DENND2B DHCR7 DLG5 DNALI1 DOCK1 DVL2 DVL3 EFNB1
EMILIN3 EP400 EPHB4 EPHX1 ERF ESRP2 FBXO17 FDXR FGFR1 FGFR4 FKBP10 FOXC1 FOXP4 FREM2 FZD2 GAS1 GATA4 GATA6 GATM GLDC GLI3 GLIS2 GSTA1 GTF3C1 HDLBP
HS2ST1 HS6ST1 IFT140 IGF2BP2 IGFBP2 ILF3 INHA INHBB IRS1 JPT2 KCTD15 KDELR1 KHSRP KIRREL1 LAMB2 LDLR LGR4 LRIG3 LRP5 LSR LZTS2 MDK MMP15 MST1 MYH10
MYO1B NAV2 NECTIN2 NEO1 NFATC4 NHSL3 NINL NONO NR2F2 NR2F6 NR5A1 NT5DC2 NXN NYNRIN OBSL1 PARD3 PCGF2 PHF13 PIK3R2 PLEKHA7 PLXNB1 PLXNB2 POFUT2 POR PRRC2B
PTBP1 PTGR1 PTK7 PTOV1 PTPN21 PTPRF PTPRS QPRT RCN1 REEP6 RHBDF1 RIPK4 RNF40 RTKN RYK SAMD4B SCAP SCARB1 SDK1 SEPTIN10 SEPTIN2 SERPINA5 SERPINF1 SERPINH1 SETD1A
SH3BP4 SH3PXD2B SHROOM3 SIX5 SLC12A4 SLC25A10 SLC39A14 SLC4A2 SMARCA1 SMO SNX33 SOWAHC SOX12 SPG7 STAR STAU1 STK36 SULT2A1 TBC1D16 TBX3 TEAD1 TEAD2 TEAD3 TLE1 TMEM26
TMEM97 TMEM98 TOB2 TRAF4 TRIM28 TSKU TSPAN6 TUBB4B UBA1 UBFD1 UNC119B VAV2 VGLL4 WFS1 WWC1 WWC2 YAP1 ZBTB12 ZCCHC14 ZMYM3 ZNF205 ZNF219 ZNF503 ZNF629 ZNF703
